GO term: nucleoside transmembrane transport
Species: Arabidopsis thaliana
Database: Gene Ontology annotations
Description: The directed movement of nucleoside across a membrane.
Identifier: GO:1901642
Synonyms: nucleoside membrane transport
Parent terms: is a nucleoside transport; is a transmembrane transport
Child terms with annotated genes: purine nucleoside transmembrane transport (23)
Aspect: biological process
Evidence codes: IEA electronic annotation

Genes annotated directly: involved in, IEA (8):
AT4G05140, AT1G02630, ENT1, FUR1, ENT4, ENT7, ENT6, AT3G09990

Further genes annotated to more specific terms (22):
PUP15, PUP5, PUP3, PUP8, AT4G18205, PUP10, PUP18, PUP14, PUP11, PUP19, ATPUP13, PUP4, PUP7, PUP12, PUP6, PUP17, PUP2, AT4G18220, PUP16, ATPUP20, PUP1, AT1G57980
